# thick diaphragm muscle

Organism: Mus musculus
Source: Mouse Genome Informatics, Mammalian Phenotype annotations of single-gene genotypes

increased thickness of the diaphragm muscle

Genes whose perturbation gives this phenotype (3):
- Sgcg (sarcoglycan, gamma (dystrophin-associated glycoprotein)): Sgcg<tm1Mcn>/Sgcg<tm1Mcn> PMID:9732288
- Kbtbd13 (kelch repeat and BTB (POZ) domain containing 13): Kbtbd13<em1Coeo>/Kbtbd13<em1Coeo> PMID:31671076
- Kif7 (kinesin family member 7): Kif7<dda>/Kif7<dda> PMID:23650387

Identifier: MP:0012059
Parent terms: is a abnormal diaphragm morphology
